# PMC9791140-mmc2.xlsx-Table S15-Supplementary Table 15 Differentially Expressed Genes Between PDGFRA Fibroblasts And The Other Fibroblasts PDGFRA

Organism: Homo sapiens
Source: Enrichr library Rummagene kinases
Set type: gene sets mined from supplementary tables of open-access papers
Resource: https://rummagene.com/

Genes (1317):
A1BG, A2M, A4GALT, ABCA1, ABCA6, ABCA8, ABCA9, ABCC4, ABHD14A, ABHD17C, ABHD5, ABI3BP, ABL2, ABLIM1, ABR, ABRACL, ABTB1, ACE, ACKR3, ACOT1, ACOT2, ACOT7, ACP1, ACP5, ACSL4,
ACTA2, ACTB, ACTN1, ADAM10, ADAM19, ADAM28, ADAM33, ADAMDEC1, ADAMTS1, ADAMTS13, ADAMTS2, ADAMTS4, ADAMTS5, ADAMTS6, ADAMTS7, ADAMTS9, ADAMTSL4, ADD3, ADGRE2, ADGRE5, ADGRL2, ADGRL3, ADH1A, ADH1B, ADH1C,
ADH5, ADI1, ADM, AFF3, AGT, AHI1, AHNAK, AHNAK2, AKAP12, AKIP1, AKR1B1, AKR1C1, AKR1C2, AKR1C3, AKR1C4, AKR7A2, AKR7A3, AKR7L, ALCAM, ALDH1A1, ALDH2, ALKAL2, AMPD3, ANGPT1, ANGPTL1,
ANGPTL2, ANK2, ANKMY2, ANKRD50, ANPEP, ANXA1, ANXA2, ANXA2P2, ANXA5, AOPEP, AP2M1, AP3M2, APBB1IP, APLP2, APOE, ARHGAP15, ARHGAP18, ARHGAP20, ARHGAP24, ARHGAP28, ARHGAP29, ARHGAP42, ARHGAP5, ARHGAP6, ARHGDIB,
ARID5B, ARL3, ARL4D, ARL5B, ARL6IP5, ARPC1B, ARRDC3, ASPA, ASPN, ATF3, ATP1B1, ATP2B1, ATP2C1, ATP5F1B, ATP5MK, ATP6V0B, ATP6V1G1, ATP8A1, ATP9A, B2M, BAG2, BAG3, BAMBI, BASP1, BBLN,
BCAR1, BCKDHB, BDH2, BDKRB1, BGN, BIN1, BIRC3, BMERB1, BMF, BMP2, BMP4, BMP5, BNC2, BNIP3, BNIP3L, BSG, BST1, BST2, BTBD3, BTG1, BZW2, C1D, C1QL1, C1QTNF2, C1QTNF3,
C1QTNF7, C1R, C1S, C3, C7, CADM3, CADPS2, CALD1, CALR, CAMK2N1, CAMK4, CAMTA1, CANX, CAPN7, CAPZB, CASK, CAV1, CAV2, CAVIN3, CCDC186, CCDC68, CCDC69, CCDC80, CCL11, CCL13,
CCL2, CCL8, CCN1, CCN2, CCN5, CCNB1IP1, CCND2, CCND3, CCNG2, CCNL1, CCSER2, CCT8, CD151, CD248, CD302, CD34, CD40, CD44, CD46, CD55, CD59, CD63, CD68, CD69, CD70,
CD74, CD81, CD82, CD83, CD9, CDC42EP4, CDC50A, CDCP1, CDH11, CDH13, CDKN1A, CDKN2A, CDKN2B, CDKN2C, CELF2, CES1, CES1P1, CFAP20, CFD, CFDP1, CFH, CH25H, CHCHD10, CHIC2, CHL1,
CHMP4B, CHMP4BP1, CHMP5, CHRDL1, CHST1, CHST11, CHST2, CIB2, CIBAR1, CILP, CIRBP, CISD1, CITED2, CITED4, CKB, CKS2, CLCN3, CLDN11, CLDN23, CLDN3, CLDN4, CLDND1, CLEC11A, CLEC3B, CLIC3,
CLU, CMTM6, CNIH1, CNN3, CNPY2, CNTFR, COBLL1, COL14A1, COL15A1, COL16A1, COL18A1, COL1A2, COL27A1, COL3A1, COL4A1, COL4A2, COL4A5, COL4A6, COL5A1, COL6A1, COL6A2, COL7A1, COL8A1, COLEC12, COMT,
COPZ2, COTL1, COX20, COX6A1, COX7A1, COX7A2, COX7A2P2, COX7C, COXFA4, COXFA4L2, CP, CPE, CPED1, CPM, CPNE8, CPVL, CREB5, CRIP1, CRISPLD2, CRYAB, CRYBG3, CSNK1E, CSNK2B, CSRNP1, CSRP1,
CSRP2, CST3, CSTPP1, CTDSPL, CTNNB1, CTSB, CTSC, CTSH, CTSK, CTSS, CTTNBP2, CXCL1, CXCL12, CXCL14, CXCL2, CXCL3, CXCR4, CYB5A, CYBA, CYBRD1, CYCS, CYGB, CYP7B1, CYRIB, CYS1,
CYTH2, CYTH3, DAAM1, DAAM2, DAB2, DAB2IP, DACH1, DBN1, DCLK1, DCN, DCUN1D4, DDAH2, DDB2, DDHD1, DDIT4, DDR2, DDT, DDTL, DDX17, DEGS1, DEK, DENND2B, DERL1, DGKH, DHRS7C,
DIAPH2, DKK3, DLL1, DMD, DMKN, DNAJA1, DNAJB1, DNAJB4, DOCK5, DPP4, DPT, DPYSL3, DSE, DSEL, DST, DTX4, DUSP1, DYNLRB1, DYNLT1, EBF1, ECE1, ECHDC2, ECM1, ECM2, EDAR,
EDIL3, EDNRB, EEF1A1, EEF1A1P5, EFCC1, EFEMP1, EFHD1, EFHD2, EGLN3, EGR1, EGR3, EHD1, EIF3H, ELANE, ELF3, ELN, EMC2, EMID1, EMILIN1, EMILIN2, EML4, EMP1, EMP2, EMP3, ENC1,
ENHO, ENPP2, ENPP6, ENTPD1, EPB41L2, EPHA3, EPHA7, EPN2, EPS8, EPSTI1, ERRFI1, ETS1, ETS2, ETV1, EVA1B, F10, F2R, F3, FABP1, FABP4, FABP5, FABP5P3, FAM107A, FAM107B, FAM114A1,
FAM13C, FAM162A, FAM171B, FAM20C, FAM89A, FARP1, FBLN1, FBLN2, FBLN5, FBN1, FBN2, FBXO21, FBXO32, FBXO9, FBXW7, FCGBP, FCGRT, FEZ1, FGF7, FGF9, FGFR2, FGL2, FHIT, FHL1, FHL2,
FILIP1L, FIP1L1, FKBP10, FKBP2, FKBP9, FLRT2, FMOD, FN1, FNBP1, FNDC1, FNDC3B, FOSB, FOSL2, FOXF1, FOXF2, FOXL1, FOXQ1, FRMD6, FRY, FRZB, FSD1L, FSTL1, FSTL3, FTH1, FTL,
FUCA1, FXYD1, FXYD3, FXYD6, FXYD6P3, FYN, G0S2, GABARAP, GABARAPL2, GADD45A, GADD45B, GADD45G, GALNT12, GAS1, GAS6, GAS7, GASK1B, GATM, GCLC, GCSH, GDE1, GDNF, GFPT2, GFRA1, GGT5,
GHR, GJA1, GLI3, GLP2R, GLRX5, GLT8D2, GLUL, GMFG, GNAI1, GNG11, GNG2, GNG5, GNG5B, GOLIM4, GPC1, GPC3, GPC6, GPNMB, GPR146, GPRC5A, GPSM3, GPX3, GPX4, GRSF1, GSG1L,
GSN, GSTM1, GSTM3, GSTM5, GUCA2B, GULP1, GYPC, H1-2, H2AC4, H2AC8, H2AJ, H2AZ1, H3-3A, H3-5, H4C1, H4C11, H4C12, H4C13, H4C14, H4C15, H4C16, H4C2, H4C3, H4C4, H4C5,
H4C6, H4C8, H4C9, HACD4, HAPLN1, HAS1, HCFC1R1, HDAC1, HDAC5, HEBP2, HINT1, HIPK2, HLA-DRB1, HLA-DRB3, HLA-DRB4, HLA-DRB5, HMCN2, HMGB1, HMGCLL1, HMGN2, HOMER1, HOXA10, HOXA11, HPCAL1, HPGD,
HS3ST3B1, HSBP1L1, HSD17B2, HSD3B7, HSP90AA1, HSP90AA4P, HSP90B1, HSP90B2P, HSPA13, HSPA2, HSPB6, HSPB8, HSPG2, HSPH1, HTRA1, HTRA3, ICAM1, ID1, ID2, ID3, ID4, IER2, IER3, IER5, IFITM1,
IFITM3, IFRD1, IGF1, IGFBP3, IGFBP4, IGFBP5, IGFBP6, IGFBP7, IL18, IL18R1, IL1R1, IL34, IL6ST, INAFM1, INMT, INSC, INTS6, IRAG1, IRF1, IRF8, ISCU, ISLR, ITGA1, ITGA10, ITGA8,
ITGB1, ITIH5, ITM2A, ITPKC, ITPR2, JAK1, JAK2, JDP2, JPT1, JUNB, JUND, JUP, KANK1, KAZN, KCNS3, KCTD12, KCTD9, KDM6B, KHDRBS3, KIAA1217, KIF9, KITLG, KLF13, KLF2, KLF4,
KLF6, KPNA2, KREMEN1, KRT19, LAMA2, LAMA4, LAMA5, LAMB1, LAMC1, LAMC3, LANCL2, LBH, LDB2, LDHB, LDLRAD4, LEF1, LEPR, LEPROT, LGALS3, LGALS3BP, LGALS4, LHFPL6, LIFR, LIMCH1, LIMS1,
LIMS2, LITAF, LMAN1, LMCD1, LMNA, LMO4, LOX, LOXL1, LOXL2, LPAR1, LRIG3, LRP4, LRPAP1, LRRC17, LRRN4CL, LTBP1, LUM, MACF1, MAF, MAF1, MAFF, MAGED2, MAN2A1, MAP1B, MAP1LC3A,
MAP3K20, MAP3K8, MAP9, MAPKAP1, MARCKS, MARCKSL1, MAST4, MATN2, MBOAT1, MBP, MCAM, MCL1, MCTP1, MCTP2, MCUB, MEDAG, MEF2A, MEIS2, METRNL, MFAP2, MFAP4, MFAP5, MFGE8, MGAT5, MGLL,
MGP, MGST1, MICAL2, MICOS10, MICOS10-NBL1, MICU2, MIDN, MINDY2, MITF, MKNK2, MMD, MMP1, MMP11, MMP2, MMP23B, MNDA, MOB1B, MPHOSPH6, MPST, MRC2, MRPL33, MRPS6, MSC, MT1X, MT2A,
MTERF1, MTHFS, MUC2, MUSK, MXRA7, MXRA8, MYH9, MYL12A, MYL12B, MYLIP, MYO6, N4BP2L1, N4BP2L2, NAA16, NAA20, NAAA, NABP1, NAMPT, NBL1, NCALD, NCOA7, NCOR2, NDFIP1, NDNF, NDUFA11,
NDUFB1, NDUFB11, NDUFB4, NDUFB8, NDUFC2, NDUFC2-KCTD14, NDUFV2, NEGR1, NFIA, NFIB, NFIL3, NFIX, NFKBIA, NFKBIZ, NIBAN1, NID1, NLGN4X, NLGN4Y, NMNAT3, NOP53, NPC2, NPDC1, NPTN, NPY, NR2F1,
NR2F2, NR3C1, NR4A1, NR4A2, NRG1, NRP1, NRP2, NSG1, NT5C3B, NT5E, NTAN1, NTF3, NTN4, NUAK1, NUCKS1, NUCLEOLIN, NUDT4, NUMB, OBSCN, ODC1, ODF2L, OGN, OLFML2A, OMD, OSBPL10,
OSBPL1A, OSGIN2, OSR2, P2RX1, P2RY14, PAG1, PALLD, PALM, PAM, PAMR1, PAPLN, PAPPA, PARD6G, PARM1, PBX1, PBX3, PBXIP1, PCDH18, PCDH7, PCMTD1, PCOLCE2, PCSK6, PDCD4, PDE1A, PDE1C,
PDE3B, PDE4DIP, PDE7B, PDGFC, PDGFD, PDGFRA, PDGFRB, PDIA3, PDIA5, PDIA6, PDK4, PDLIM1, PDLIM2, PDLIM3, PDLIM4, PDLIM5, PDPN, PDZD2, PDZRN3, PEAK1, PERP, PET100, PFKFB3, PGAM1, PGAM4,
PGM1, PGRMC1, PHACTR2, PHF14, PHGR1, PHLDA2, PHLDA3, PHLDB1, PHPT1, PI16, PID1, PIGR, PIGT, PIK3R1, PIM1, PIP4K2A, PITX1, PKIG, PKM, PLA2G2A, PLA2G4A, PLAC9, PLAT, PLAU, PLBD1,
PLEKHG1, PLEKHH2, PLK2, PLPP1, PLPP3, PLS3, PLTP, PLXDC2, PMAIP1, PMEPA1, PMP22, PNRC1, POLA2, POLR2I, PON2, POSTN, PPA1, PPIB, PPIC, PPP1CB, PPP1R14A, PPP1R15A, PPP2R2D, PPT1, PQBP1,
PRDM1, PRDX6, PRELP, PREX2, PRICKLE2, PRKCA, PRKG1, PRMT1, PRNP, PROM1, PRP4K, PRR16, PRRX1, PRRX2, PRSS12, PRSS23, PSAP, PSMA1, PSMA2, PSMA3, PSMA5, PSMA7, PSMB1, PSMB8, PSMD8,
PSME1, PTCH1, PTEN, PTGDR2, PTGDS, PTGES, PTGFR, PTGIS, PTGR3, PTGS1, PTGS2, PTH1R, PTMA, PTMS, PTN, PTP4A3, PTPN18, PTPN9, PTPRD, PTPRE, PTPRG, PTPRM, PTX3, PXDC1, PXDN,
PYGL, PYHIN1, QKI, QSOX1, RAB13, RAB23, RAB24, RAB32, RAB7A, RARRES1, RARRES2, RASL11A, RBBP4, RBMS3, RBPMS, RCAN2, RCN2, RCSD1, RDH10, REEP2, REEP5, RELL1, RERG, REV3L, REXO2,
RFLNB, RFTN1, RGCC, RGMA, RGS10, RGS16, RGS17, RGS2, RGS6, RHEB, RHOQ, RHOU, RIN2, RIOX2, RNASE4, RNASEK, RNASET2, RND3, RNH1, ROR1, RPAIN, RRAS, RRBP1, RSBN1L, RSL24D1,
RSPO3, RUNX1, RUNX2, RXRG, S100A10, S100A11, S100A16, S100A4, S100A6, S1PR2, SALL1, SAMD5, SAMHD1, SARAF, SASH1, SAV1, SCARA5, SCN1B, SCPEP1, SCT, SCUBE1, SCUBE2, SDC2, SDC3, SDCBP,
SDK1, SEC61G, SELENBP1, SELENOP, SELENOW, SEM1, SEMA3A, SEMA3B, SEMA3C, SEMA4D, SEMA5A, SEMA6D, SERBP1, SERPINB1, SERPINE2, SERTAD1, SESN1, SET, SETSIP, SFRP1, SFRP2, SFRP4, SGCB, SGCD, SGCE,
SH3BGRL3, SH3BP5, SH3D19, SHANK2, SHISA3, SHROOM1, SIRPA, SLC1A5, SLC20A1, SLC25A3, SLC29A1, SLC2A14, SLC2A3, SLC40A1, SLC44A3, SLC4A4, SLC5A3, SLCO2B1, SLIRP, SLIT2, SLIT3, SLITRK6, SLPI, SMARCA2, SMARCB1,
SMDT1, SMIM14, SMIM3, SMYD4, SNED1, SNTB1, SOCS1, SOCS3, SOD2, SOD3, SOX4, SOX6, SPATS2L, SPCS1, SPCS2, SPON2, SPRED1, SPRY1, SPRY2, SPRY4, SPRYD7, SPTBN1, SQLE, SRGAP1, SRP14,
SRPX, SRPX2, SRSF5, SS18L2, SSBP2, SSC5D, SSRP1, ST8SIA1, ST8SIA4, STAT1, STK26, STMN1, STMN2, STXBP6, SULT1A1, SULT1A2, SULT1A3, SULT1A4, SUMO3, SVEP1, SYCE1L, SYDE1, SYNGR1, SYNGR2, SYNPO2,
SYPL1, TAC3, TAF10, TAFA1, TAFA2, TAGLN, TAMALIN, TANK, TBC1D2B, TBCA, TBCB, TBL1X, TBL1Y, TBX2, TBX3, TCF21, TCF4, TCF7L2, TDO2, TESK2, TET2, TFF3, TFPI2, TGFB1, TGFB1I1,
TGFBI, TGFBR2, TGFBR3, TGIF1, TGM2, THBD, THBS1, THBS2, THBS3, THOC3, THY1, THYN1, TIMM17B, TIMM22, TIMP2, TIMP3, TIPARP, TKT, TM9SF2, TMED1, TMED9, TMEM100, TMEM119, TMEM123, TMEM14B,
TMEM14C, TMEM14DP, TMEM14EP, TMEM150C, TMEM176A, TMEM176B, TMEM204, TMEM37, TMEM47, TMEM59, TMEM98, TMOD2, TMOD3, TMSB10, TMSB4X, TNC, TNFAIP2, TNFAIP3, TNFAIP6, TNFRSF1B, TNFSF10, TNFSF13B, TNFSF9, TNS3, TNXA,
TNXB, TOMM7, TOX, TPBG, TPM2, TPM3, TPP2, TPPP3, TPST1, TPT1, TPT1P8, TPTEP2-CSNK1E, TRAPPC2, TRIB1, TRIP10, TRMT112, TRPA1, TSC1, TSC22D1, TSC22D3, TSHZ2, TSLP, TSPAN12, TSPAN2, TSPAN33,
TSPAN6, TSPAN9, TSPYL2, TUBB4B, TUSC3, TWIST2, TWSG1, TXNDC16, TXNDC17, TXNL1, UAP1, UBA52, UBE2E3, UBE2S, UGCG, UGDH, UGGT2, UGP2, UQCC5, UQCR11, USP10, USP12, USP33, USP53, VAMP2,
VAMP8, VAT1, VCAM1, VEGFA, VEGFD, VGLL3, VGLL4, VIM, VKORC1, VMP1, VSTM2A, WDR27, WDR41, WDR54, WFDC1, WFS1, WLS, WNT2B, WNT5A, WNT5B, WSB1, WWP1, WWTR1, YIPF1, YPEL3,
YWHAE, YWHAZ, ZC2HC1A, ZC3H12A, ZC3HAV1, ZDHHC14, ZEB1, ZEB2, ZFP36, ZFP36L1, ZFP36L2, ZG16, ZMAT3, ZNF106, ZNF385A, ZNF503, ZP1

Study: PMC9791140
